# REST (RE1 silencing transcription factor) (part 4 of 8)

Organism: Homo sapiens
Source: UniBind robust binding sites
Method: ChIP-seq peaks with a well-placed motif match, within 1000 bases of a transcription start site; from most of the collection's experiments

Genes with a site, most supported first, continued:
PEA15, TSTD1, ENSG00000270149, APOA2, UAP1, ENSG00000259788, ALDH9A1, ENSG00000215838, TADA1, POU2F1, ENSG00000272205, ATP1B1, SLC19A2, Z99572.1, METTL13, MRPS14, FAM20B, SOAT1, QSOX1, AL355482.1, RGL1, ARPC5, DENND1B, NEK7, DDX59,
DDX59-AS1, IPO9, IPO9-AS1, UBE2T, KDM5B, RABIF, KLHL12, ATP2B4, SOX13, PIK3C2B, PACC1, PTPN14, CENPF, KCNK2, RRP15, TGFB2, NVL, DNAH14, SRP9, ENSG00000288674, ZNF678, TRIM11, AL139288.1, RHOU, RAB4A,
RAB4A-AS1, C1orf198, ENSG00000223393, FAM89A, SIPA1L2, MAP10, TARBP1, AL161640.2, AL160408.2, ENSG00000289377, NID1, FH, ZBTB18, DESI2, SMYD3, SCCPDH, ZNF670-ZNF695, ZNF670, ZNF669, ZNF692, ZNF692-DT, LARP4B, PITRM1, IL15RA, PRPF18,
CDNF, HSPA14, MSANTD7, DCLRE1C, STAM, STAM-DT, ARL5B, MLLT10, AL358780.1, DNAJC1, COMMD3, COMMD3-BMI1, AL158211.3, OTUD1, AL512603.2, GPR158-AS1, APBB1IP, RAB18, SVIL, AL359546.1, CCDC7, ENSG00000286409, DEPP1, MAPK8, TIMM23B-AGAP6,
TIMM23B, PARG, SLC16A9, RHOBTB1, LOC107984236, RTKN2, SUPV3L1, HK1, AIFM2, PSAP, CHST3, PLA2G12B, SEC24C, LOC124902453, AC010997.3, ZCCHC24, ENSG00000235924, ENSG00000235150, EXOC6, CEP55, PDLIM1, TCTN3, FRAT2, ENSG00000225850, R3HCC1L,
GOT1-DT, DNMBP, SFXN3, GSTO1, GSTO2, MIR4482, DUSP5, GPAM, ACSL5, CASP7, PDZD8, RAB11FIP2, CASC2, CACUL1, NANOS1, GRK5, MCMBP, BUB3, CHST15, NKX1-2, LHPP, FAM53B, MGMT, GLRX3, BNIP3,
AL360181.1, IFITM2, ENSG00000288681, SIGIRR, GATD1, GATD1-DT, TOLLIP-DT, ENSG00000287935, KRTAP5-5, AC068580.1, ENSG00000250644, KCNQ1OT1, TRIM3, ARFIP2, TIMM10B, ENSG00000283977, LINC02709, PARVA, RASSF10, ENSG00000254670, ENSG00000254791, HPS5, GTF2H1, SPTY2D1, DBX1,
HTATIP2, LIN7C, BDNF-AS, KIF18A, ARL14EP, ARL14EP-DT, FBXO3, LINC02722, EHF, PDHX, APIP, CD44, CD44-DT, FJX1, COMMD9, EXT2, LINC02716, SLC39A13-AS1, PSMC3, ENSG00000288177, SSRP1, MED19, TMX2, TMX2-CTNND1, OSBP,
LRRC10B, MIR4488, AP001363.2, EEF1G, ENSG00000289562, SNORA57, CSKMT, ENSG00000255432, C11orf98, LBHD1, UQCC3, TMEM223, MIR6514, MARK2, RASGRP2, MRPL49, FAU, DPF2, ENSG00000277599, TALAM1, SCYL1, EHBP1L1, ENSG00000289339, B4GAT1-DT, PELI3,
CCS, CCDC87, SSH3, AP001885.2, AP003419.3, TMEM134, CDK2AP2, ENSG00000289343, NDUFV1, NDUFV1-DT, ACY3, NDUFS8, GLTC1, TCIRG1, ENSG00000289908, PPP6R3, TPCN2, CCND1, FAM86C1P, ENSG00000291186, ARAP1, STARD10, P4HA3, P4HA3-AS1, SERPINH1,
HIKESHI, FZD4, FZD4-DT, CHORDC1, ENSG00000280367, CEP295, MRE11, ANKRD49, ENDOD1, ENSG00000245552, ARHGAP42, ARHGAP42-AS1, TMEM123-DT, FDX1, SIK2, DIXDC1, SIDT2, CEP164, AP000892.1, FXYD2, TMPRSS13, ATP5MG, AP001267.1, ENSG00000285827, ARCN1,
AP004609.1, BCL9L, HMBS, GRAMD1B, ESAM-AS1, SLC37A2, CDON, DCPS, ETS1, MIR6090, APLP2, NINJ2, ERC1, AC004803.1, FBXL14, ITFG2, ENSG00000258325, TEAD4, CRACR2A, ENSG00000283138, NOP2, LRRC23, ENSG00000111671, RPL13P5, LINC00612,
A2M-AS1, YBX3, ETV6, CDKN1B, HEBP1, HTR7P1, AC023790.2, LDHB, ENSG00000285854, BCAT1, ENSG00000255921, DNAI7, ETFRF1, KRAS, AC022509.3, TM7SF3, SMCO2, PPFIBP1, FLJ13224, SLC2A13, YAF2, PPHLN1, TWF1, SLC38A2-AS1, ASB8,
CCNT1, CACNB3, LMBR1L, DNAJC22, SPATS2, CERS5, DIP2B, TNS2-AS1, RARG, SLC61A1, MAP3K12, CD63, PYM1, IKZF4, SMARCC2, AC073896.4, COQ10A, NEMP1, LOC124902947, ARHGAP9, MARS1, DCTN2, CYP27B1, USP15, MIR6125,
AC078814.1, AC135279.4, RASSF3-AS1, DYRK2, SAXO6, CPSF6, ENSG00000257991, TBC1D15, ENSG00000257839, BBS10, LIN7A, METTL25, CCDC59, TMTC2, KITLG, LOC105369885, GALNT4, ENSG00000270344, NR2C1, VEZT, FGD6, SLC9A7P1, SLC25A3, BLTP3B, BLTP3B-DT,
DRAM1, NFYB, SLC41A2, APPL2, AC078874.1, TCP11L2, RFX4, TMEM263, TMEM263-DT, MVK, MMAB, GIT2, ANKRD13A, ENSG00000280426, C12orf76, ARPC3, PPTC7, MAPKAPK5, MAPKAPK5-AS1, ENSG00000292259, DRC10, SLC8B1, SPRING1, WSB2, SUDS3,
LOC124903031, RNU4-1, CAMKK2, LINC02985, LOC128125816, ENSG00000256028, RILPL1, CCDC92, ENSG00000256825, ZMYM5, CRYL1, IL17D, MIPEP, PCOTH, GTF3A, CDX2, STARD13, AL627232.1, FOXO1, CCDC122, LACC1, MED4, PHF11, AL137060.3, DHRS12,
ENSG00000231856, DIAPH3, KLF5, AL353660.1, COMMD6, CLYBL, ZIC2, PCCA, ENSG00000274605, FGF14-IT1, FGF14-AS2, BIVM-ERCC5, IRS2, COL4A2-AS1, AL442128.2, PNP, TOX4, RAB2B, METTL3, DAD1, C14orf119, PABPN1, PSME1, CFL2, BRMS1L,
AL162311.3, FANCM, RN7SL2, ENSG00000282885, ENSG00000214900, MAP4K5, TMX1, GNG2, FERMT2, BMP4, AL139316.1, TMEM260, MNAT1, HSPA2, CHURC1-FNTB, CHURC1, COX16, MED6, SIPA1L1-AS1, ACOT2, FLVCR2, ALKBH1, SLIRP, SEL1L, NRDE2,
RPS6KA5, DICER1, DICER1-AS1, SNHG10, VRK1, SLC25A29, BEGAIN, TNFAIP2, ENSG00000259717, MARK3, ADSS1, CDCA4, TEX22, NIPA1, CYFIP1, SNRPN, ENSG00000214265, SNURF, KLF13, NOP10, NUTM1, LPCAT4, CDIN1, SPRED1, THBS1,
KNL1, GCHFR, DNAJC17, ZFYVE19, LOC105370792, TMEM87A, GANC, TP53BP1, GOLM2, ENSG00000289277, SHF, SLC28A2-AS1, AC051619.11, BLOC1S6, ENSG00000260170, EID1, MIR4716, GNB5, ENSG00000259577, ATOSA, NEDD4, RFX7, RNU6-1287P, MYO1E, ANXA2,
ICE2, RORA-AS1, TPM1, APH1B, AC007950.2, CIAO2A, OAZ2, PLEKHO2, ENSG00000249240, MTFMT, MIR4512, ENSG00000259347, AAGAB, IQCH, ENSG00000289525, PARP6, ARIH1, ENSG00000261423, AC090826.2, SEMA7A, MIR4513, SCAMP2, RPP25, ETFA, PEAK1,
LINGO1-AS3, CIB2, MESD, ENSG00000277782, LOC128071545, STARD5, LOC105370921, EFL1, SAXO2, WHAMM, NMB, ZNF592, ENSG00000259375, RNU7-195P, AP3S2, NGRN, ENSG00000275674, IQGAP1, VPS33B, VPS33B-DT, AC068831.6, ENSG00000284946, ALDH1A3-AS1, PCSK6, HBAP1,
WDR24, Z92544.2, RPUSD1, CHTF18, TSR3, GNPTG, BRICD5, TBC1D24, AMDHD2, PRSS27, KREMEN2, ENSG00000289281, ZNF213, ZNF213-AS1, GLIS2, VASN, DNAJA3, C16orf96, CARHSP1-DT, ATF7IP2, EMP2, TEKT5, SNX29, NPIPB2, BFAR,
CEP20, SMG1, ENSG00000260352, COQ7, COQ7-DT, ITPRIPL2, ENSG00000261427, THUMPD1, RBBP6, TNRC6A, KDM8, NSMCE1, NSMCE1-DT, NFATC2IP, SPNS1, ENSG00000261067, ENSG00000205534, ENSG00000279583, SPN, AC009133.2, PAGR1, KCTD13, ENSG00000261416, ZNF785, AC093249.2,
ZNF689, ENSG00000289491, AC106886.3, FUS, ZNF267, ORC6, HDIP1, LOC105371240, AKTIP, ENSG00000228695, CES1P1, ARL2BP, POLR2C, GOT2, ENSG00000245768, ENSG00000260851, LRRC36, KCTD19, NUTF2, DPEP2, CYB5B, ENSG00000260156, PDPR2P, TMEM170A, ENSG00000261717,
ENSG00000291051, MON1B, DYNLRB2, ENSG00000259867, ENSG00000289733, ADAD2-AS1, FBXO31, AC010536.3, AC126696.1, ENSG00000256982, ACSF3, CPNE7, DPEP1, CDK10, LINC02166, MC1R, DEF8, PRPF8, AC130343.2, RPA1, SMYD4, RAP1GAP2, ANKFY1, PLD2, MINK1,
CAMTA2, AC004771.3, DERL2, MIS12, PHF23, KCTD11, MPDU1, MPDU1-AS1, CNTROB, TRAPPC1, MIR4521, CTC1, USP43, AC118755.2, GAS7, NT5M, MED9, SREBF1, FLII, SMCR8, TOP3A, SACK1G, AKAP10, TMEM11, TMEM11-DT,
LINC03146, BLTP2, ERAL1, PHF12, ABHD15, NSRP1, AC104984.2, hsa-mir-423, MIR423, MIR3184, CPD, GOSR1, UTP6, ENSG00000277511, CCT6B, ZNF830, SLFN13, SRCIN1, EPOP, CISD3, PSMB3, RPL23, SNORA21, LASP1, FBXL20,
AC005288.1, MSL1, WIPF2, TOP2A, HAP1, ODAD4, VPS25, VAT1, NBR2, HDAC5, TMUB2, ASB16-AS1, AC003102.1, ENSG00000288877, ENSG00000267750, GRN, GPATCH8, PLCD3, MAP3K14, MAPT, WNT3, LRRC46, MRPL10, SCRN2, HOXB6,
HOXB7, HOXB8, HOXB9, PHB1, PICART1, LRRC59, NME1-NME2, NME1, MBTD1, UTP18, DGKE, COIL, CUEDC1, MTMR4, SMG8, GDPD1, VMP1, PTRH2, TUBD1, RPS6KB1, BCAS3, TCAM1P, ENSG00000259533, TEX2, SMURF2,
CEP112, SOX9-AS1, SUMO2, UNK, MIR4738, FBF1, SRP68, CYGB, SEPTIN9-DT, USP36, CBX4, AC116025.2, TEPSIN, NDUFAF8, BAHCC1, AC110285.4, ENSG00000289182, SLC25A10, AC145207.2, SECTM1, WDR45B, FN3K, AP001178.1, YES1, AP000894.4,
MYL12A, AP005329.3, ENSG00000177337, AP002478.2, GNAL, AFG3L2, LDLRAD4, MIMS1, ESCO1, SNRPD1, GATA6, RBBP8, AC090912.1, MIR4741, AC011731.1, CABYR, TAF4B, EPG5, ST8SIA3, SERPINB8, LOC105372165, ENSG00000278971, ZNF407, ZNF407-AS1, PTGR3,
ZNF236-DT, CTDP1, CTDP1-DT, AC068473.5, SLC66A2, ADNP2, CDC34, CSNK1G2, AP3D1, LMNB2, ZNF555, YJU2, ENSG00000280247, ENSG00000290068, UHRF1, CLPP, AC011491.3, INSR, MCOLN1, TRAPPC5, ELAVL1, ENSG00000289255, LOC124900430, SHFL, MRPL4,
TYK2, PDE4A, KRI1, SPC24, PRKCSH, ODAD3, ZNF491, AC008543.5, ENSG00000286098, ENSG00000213297, ZNF625, ZNF136, ENSG00000196826, ZNF564, PRDX2, THSD8, RNASEH2A, MAST1, SYCE2, GADD45GIP1, IER2, C19orf53, AC008686.1, ZSWIM4, ENSG00000141858,
ADGRL1, SYDE1, HACL2, CYP4F3, ENSG00000279198, RAB8A, KLF2, NR2F6, MAST3, IFI30, IQCN, PGPEP1, UPF1, CILP2, ZNF14, ZNF708, PLEKHF1, URI1, RHPN2, CEBPG, UBA2, LOC124904695, HPN, KIRREL2, C19orf33,
CATSPERG, TSLIG3C, FBXO17, AC011455.6, TIMM50, EID2B, AC011500.3, ENSG00000268243, FBL, MAP3K10, BLVRB, LOC105372401, TGFB1, ENSG00000213904, ZNF576, IRGQ, PLAUR, ZNF227, NECTIN2, ENSG00000267395, CCDC8, CALM3, PPP5D1P, PRKD2, AC008622.2,
NPAS1, SELENOW, CARD8, BCAT2, RRAS, BCL2L12, IRF3, VRK3, ZNF473, POLD1, ENSG00000267905, ENSG00000269388, LINC01530, ZNF766, ZNF160, ENSG00000228323, PRPF31, TFPT, KMT5C, AC020922.4, UBE2S, CCDC106, ZNF444, ZSCAN5A, ZSCAN5A-AS1,
ZNF548, ENSG00000269533, ZNF134, ZNF544, ENSG00000283515, MZF1, PXDN, GRHL1, VSNL1, LINC01376, MIR4757, ENSG00000223734, KHK, SLC5A6, ATRAID, ZNF513, MRPL33, YIPF4, CYP1B1-AS1, GEMIN6, MSH2, CHAC2, EML6, RPS27A, CLHC1,
CCDC85A, LOC100129434, COMMD1, B3GNT2, EHBP1, VPS54, AC012368.1, MIR4434, SPRED2, GFPT1, AAK1, ANXA4, PCYOX1, ZNF638, DCTN1, WBP1, ENSG00000186854, CAPG, C2orf68, ST3GAL5, ENSG00000232504, POLR1A, PTCD3, CHMP3-AS1, CD8A,
RPIA, ENSG00000291142, FAHD2A, CIAO1, CNNM4, SEMA4C, COX5B, LIPT1, ENSG00000273155, TBC1D8, MAP4K4, TSLIG2, ENSG00000272994, SOWAHC, NPHP1, TTL, CHCHD5, CKAP2L, MIR1302-3, NIFK, AC068282.2, LIMS2, VMA22, IMP4, PLEKHB2,
ARHGAP15, ENSG00000273537, ACVR2A, ORC4, MBD5, RIF1, PKP4, RBMS1, TTC21B, PPIG, DLX2-DT, OLA1, ENSG00000237298, CERKL, NCKAP1, ZC3H15, DNAH7, STK17B, MARS2, CASP8, TMEM237, AC007279.2, SUMO1, AC080075.1, ENSG00000237892,
IDH1-AS1, CPS1, XRCC5, ENSG00000288819, RNF25, STK36, CDK5R2, CRYBA2, MIR375, RETREG2, ZFAND2B, TUBA4B, DNAJB2, EPHA4, IRS1, AC010735.2, ENSG00000290097, TRIP12, FBXO36, CAB39, PSMD1, EFHD1, MLPH, ENSG00000289261, RAB17,
RAB17-DT, SCLY, ERFE, HES6, AC016999.1, GPC1, LOC124905349, ENSG00000235151, CSNK2A1, ENSG00000256566, TMEM230, CDS2, AL050403.2, KIF16B, RRBP1, DTD1, RIN2, AL121761.1, FOXA2, NINL, ENSG00000277112, ENSG00000290900, TM9SF4, POFUT1, PLAGL2,
CBFA2T2, ACTL10, ITCH, ENSG00000289720, TP53INP2, MMP24OS, ENSG00000235214, EIF6, TGIF2, DLGAP4-AS1, TGIF2-RAB5IF, MTCL2, PPP1R16B, UBE2C, PLTP, LOC100131496, ARFGEF2, SNAI1, PEDS1-UBE2V1, PEDS1, AL161937.1, PFDN4, BMP7, LOC112268270, PMEPA1,
RAB22A, ENSG00000291067, ENSG00000176659, MIR1257, NTSR1, MRGBP, COL9A3, AL117379.1, HELZ2, PRPF6, TCEA2, MYT1, SAMSN1, C21orf91, ATP5PF, GABPA, URB1, ENSG00000256073, ITSN1, CBR3-AS1, AP001432.1, LCA5L, SH3BGR, TFF3, SLC37A1,
HSF2BP, RRP1B, AGPAT3, PFKL, ITGB2, ENSG00000288885, IL17RA, ESS2, YPEL1, MIF, SPECC1L, ENSG00000215464, SPECC1L-ADORA2A, SNRPD3, GUCD1, GGT1, SEZ6L, LOC105372971, PITPNB, TTC28-AS1, ENSG00000277460, RHBDD3, EWSR1, NIPSNAP1, CABP7,
CABP7-DT, ZMAT5, UQCR10, CASTOR1, OSBP2, SMTN, LIMK2, LARGE1, APOL6, AL022313.2, IFT27, IL2RB, LGALS1, ENSG00000100101, NOL12, CSNK1E, CBX6, MIEF1, TEF, SNU13, C22orf46P, TCF20, CYB5R3, ARFGAP3, MCAT,
PHF21B, ATXN10, CDPF1, ENSG00000289858, MIR6821, TRABD, PPP6R2, TRNT1, LHFPL4, MTMR14, VHL, TAMM41, TSEN2, NUP210, COL6A4P1, KAT2B, UBE2E2, UBE2E2-DT, NR1D2, MIR4442, CMC1, OSBPL10, CMTM8, AC097639.1, CMTM6,
CNOT10, CRTAP, MYD88, EIF1B, ENTPD3-AS1, RPL14, ZNF621, CCK, AC018358.1, ENSG00000289558, TCAIM, AC104187.1, ZNF502, ZNF501, KIAA1143, KIF15, LARS2, LIMD1, NBEAL2, SETD2, ENSG00000227398, ELP6, NCKIPSD, PRKAR2A, PRKAR2A-AS1,
QARS1, NICN1, ENSG00000283189, IFRD2, HYAL3, NAA80, RASSF1-AS1, MAPKAPK3, RBM15B, UQCC5, AC097358.2, DENND6A, DENND6A-DT, PTPRG, SLC25A26, LOC105377155, ENSG00000163602, FAM86DP, LINC02018, MIR4795, ZNF654, LOC128031834, AC026100.1, TMEM45A, NAA50,
ATP6V1A, POLQ, GOLGB1, ENSG00000288868, PARP14, UMPS, ENSG00000288713, ITGB5, TPRA1, ABTB1, ENSG00000244300, RAB7A, CNBP, LOC105374101, NUDT16L2P, NUDT16-DT, RYK, DONSONP1, FAIM, GK5, PLOD2, PLSCR5, HPS3, PFN2, ERICH6,
ERICH6-AS1, LOC101928105, TMEM14EP, DHX36, MFSD1, AC080013.5, MYNN, FGFR3P4, KLHL24, YEATS2, PARL, RPSAP31, ENSG00000283765, EIF4G1, CLCN2, EHHADH, MIR5588, FETUB, ENSG00000289331, ENSG00000290021, XXYLT1, TNK2, PCYT1A, PIGX, CEP19,
MELTF-AS1, DLG1, DLG1-AS1, ENSG00000226435, ENSG00000291192, TMEM175, GAK, DGKQ, SLBP, JAKMIP1-DT, RNA5SP155, ZNF518B, BOD1L1, MIR5091, MED28, MED28-DT, ENSG00000248515, PACRGL, UBE2K, RBM47, APBB2, UCHL1, UCHL1-DT, TMEM33, ENSG00000249771,
ATP8A1, ENSG00000260519, ENSG00000272969, SPMAP2L, UTP3, MTHFD2L, AC093677.2, NAAA, SCARB2, STBD1, AC034139.1, SEPTIN11, ENSG00000289586, MRPL1, OR7E94P, ENSG00000290776, ABRAXAS1, GPAT3, C4orf36, ENSG00000284968, HERC6, FAM13A, ENSG00000289532, METAP1, LAMTOR3,
NFKB1, AF213884.3, CENPE, NPNT, SEC24B, SEC24B-AS1, EGF, FAM241A, ENSG00000250344, ENSG00000251526, GAB1, GUSBP5, ENSG00000288998, TMEM154, MND1, CTSO, TMEM192, AC080188.1, CBR4, ENSG00000251445, NEK1, ENSG00000198948, LINC02363, IRF2-DT, AC099343.4,
ENSG00000271538, SPICP4, ENSG00000225138, BRD9, TRIP13, TENT4A, MTRR, FASTKD3, TRIO, OTULINL, LOC391741, BASP1, RNU6-358P, GOLPH3, ENSG00000272086, SKP2, LMBRD2, TTC33, OXCT1, ENSG00000248668, MRPS30-DT, PELO, ITGA1, GZMA, PLPP1,
SLC38A9, ENSG00000248727, CCNB1, AC010273.2, KGD4, MAP1B, NSA2, GFM2, POLK, POC5, ZFYVE16, ENSG00000289317, AC026726.1, ENSG00000245526, NR2F1-AS1, ENSG00000287180, AC025766.1, SLF1, KIAA0825, RFESD, RIOK2, AC008883.3, MAN2A1, CAMK4, TSSK1B,
CCDC112, TMED7, TMED7-TICAM2, SEMA6A-AS2, CEP120, ENSG00000248752, LYRM7, CDC42SE2, RAPGEF6, ENSG00000197536, ENSG00000283782, IRF1, GDF9, UQCRQ, AFF4, AFF4-DT, VDAC1, AC008608.2, TCF7, C5orf24, SMAD5, ENSG00000275646, RNU6-1148P, SIL1, CXXC5-AS1,
WDR55, PCDHA11, PCDHGC3, ARAP3, ENSG00000289478, ARHGAP26, PPARGC1B, CCDC69, FAXDC2, GEMIN5, THG1L, MIR3912, ENSG00000289170, CREBRF, PRR7, N4BP3, ZNF354C, MGAT4B, TBC1D9B, LINC01962, SERPINB6, ENSG00000271361, ENSG00000288612, FAM50B, RREB1,
SNRNP48, BLOC1S5, BLOC1S5-TXNDC5, TFAP2A-AS2, SYCP2L, ENSG00000145979, ENSG00000289257, CD83, ENSG00000234261, ENSG00000286885, KDM1B, RNF144B, SOX4, LOC105374971, H4C1, H3C2, ENSG00000234816, H2BC3, H2AC7, H2BC7, ENSG00000282988, AL021918.3, H3C10, H4C12, ZKSCAN4,
ZSCAN26, ENSG00000276302, HLA-E, C6orf136, PPP1R18, NRM, TCF19, CCHCR1, MICB, PRRC2A, ENSG00000289375, VARS1, SNORD48, SNHG32, EHMT2, WHR1, DXO, VPS52, RPS18, B3GALT4, TAPBP, PHF1, TCP11, PPARD, STK38,
MTCH1, RNF8, MDGA1, NFYA, TAF8, TRERF1, PEX39, CNPY3, ENSG00000287825, MRPL2, KLC4, ZNF318, ENSG00000287055, ENSG00000231881, ENSG00000231441, KIAA1586, SDHAF4, OOEP, MYO6, HMGN3, HMGN3-AS1, UBE3D, DOP1A, ZNF292, LOC124901355,
ORC3, RARS2, PM20D2, PM20D2-AS1, LYRM2, MANEA, MANEA-DT, GPR63, CRYBG1, ENSG00000287044, ASF1A, FAM184A, RNU1-18P, SMPDL3A, CLVS2, AL591428.1, AKAP7, SNORD101, CCDC28A, CCDC28A-AS1, ENSG00000232618, FUCA2, SHPRH, NUP43, RMND1,
RGS17, CNKSR3, LOC101928868, ENSG00000288520, TIAM2, LOC115308161, MAP3K4, MAP3K4-AS1, MPC1, UNC93A, AL354892.1, FAM120B, PSMB1, COX19, GPR146, CHLSN, ZFAND2A, INTS1, BRAT1, RNF216P1, LINC02983, KDELR2, ETV1, AGR2, ENSG00000253552,
ENSG00000279655, HIBADH, ENSG00000225264, DPY19L2P3, ENSG00000227014, ZNRF2, EEPD1, ANLN, MRPS24, NUDCD3, TMED4, AC004938.2, H2AZ2, AC011228.2, CHCHD2, LOC101928401, ZNF138, ERV3-1, KCTD7, ENSG00000284461, ENSG00000289015, TBL2, TMEM120A, PHTF2, MAGI2-AS3,
ABCB1, RUNDC3B, ADAM22, ENSG00000105793, ENSG00000280440, AC002456.1, TECPR1, SMURF1, KPNA7, PTCD1, CPSF4, TAF6, CNPY4, PCOLCE-AS1, SH2B2, ENSG00000290830, ALKBH4, LRWD1, PMPCB, DNAJC2, CTB-30L5.1, HBP1, DOCK4, ZNF277, MET,
ST7-AS1, ENSG00000273596, ENSG00000288635, TSPAN12, GPR37, POT1, PRRT4, CCDC136, SSMEM1, LINC00513, SLC35B4, CNOT4, MTPN, FMC1, FMC1-LUC7L2, KDM7A, KDM7A-DT, ZNF212, AC073314.1, ATP6V0E2-AS1, ACTR3C, LRRC61, ENSG00000188707, CHPF2, ACTR3B,
ENSG00000289146, INSIG1, INSIG1-DT, UBE3C, CLN8, KBTBD11-OT1, MCPH1, MCPH1-DT, FAM167A, ENSG00000269954, NEIL2, DLC1, MICU3, ENSG00000289225, MTUS1, SORBS3, TNFRSF10B, TNFRSF10B-AS1, TNFRSF10A, TNFRSF10A-DT, AC107373.3, DOCK5, PPP2R2A, DPYSL2, CLU,
ESCO2, ZNF395, INTS9, HMBOX1, POFUT3, RAB11FIP1, BAG4, LSM1, PLPP5, GINS4, AP3M2, AC103724.3, ENSG00000254131, UBXN2B, ENSG00000272192, TRAM1, LACTB2-AS1, TMEM64, CCNE2, CFAP418-AS1, TSPYL5, POP1, RIDA, STK3, RAD21,
RAD21-AS1, MIR3610, DSCC1, SNTB1, ENSG00000272502, ENSG00000253819, AC016405.2, ZHX2, ENSG00000272384, TBC1D31, RNF139, RNF139-DT, NDUFB9, TATDN1, ZNF572, LRATD2, DNAAF11, JRK, LYNX1, MINCR, TOP1MT, RHPN1-AS1, TIGD5, HGH1, ZNF7,
COMMD5, ZNF252P-AS1, ZNF252P, JAK2, CD274, SNAPC3, CCDC171, ACER2, AL391834.3, AL591222.1, PLAA, IFT74-AS1, AL589642.2, B4GALT1-AS1, DCAF12, DNAI1, FAM219A, RPP25L, TESK1, CREB3, TLN1, RNF38, MELK, AL512604.3, EBLN3P,
GRHPR, ENSG00000187988, SHB, ENSG00000180071, ENSG00000285130, CARNMT1, PCA3, ENSG00000232851, TLE4, QNG1, GOLM1, MIR3153, GADD45G, NFIL3, PTPDC1, PTCH1, SLC35D2, CDC14B, AL590705.1, ENSG00000254483, SUGT1P4-STRA6LP, GABBR2, ERP44, INVS, PPP3R2,
SMC2, CTNNAL1, HSDL2, KIAA1958, ENSG00000230185, SLC31A2, FKBP15, SLC31A1, WDR31, WHRN, GSN, LOC102723324, ZBTB6, SLC2A8, TTC16, PTRH1, EEIG1, DNM1, SLC27A4, URM1, SET, LRRC8A, KYAT1, SH3GLB2, AL161785.2,
NTMT1, TOR1B, ENSG00000224988, EXOSC2, NUP214, FAM78A, VAV2, BRD3, RXRA, UBAC1, NACC2, RABL6, CCDC183-AS1, ENTPD2, BX255925.4, NRARP, NSMF, MRPL41, ARRDC1-AS1, GTPBP6, ARSD, RBBP7, ENSG00000286724, PDHA1, CXorf58,
APOO, EIF2S3, MAGEB3, GK, CDK16, UXT, UXT-AS1, EBP, ENSG00000286268, OTUD5, ENSG00000288908, ENSG00000289245, PRICKLE3, FAM120C, OGT, ATRX, COX7B, TAF9B, ITM2A, TIMM8A, BTK, PRPS1, ENSG00000289923, NXT2, PLS3,
IL13RA1, UBE2A, UPF3B, ENSG00000101883, NKAPP1, C1GALT1C1, UTP14A, AIFM1, AL139234.1, RAP2C, RAP2C-AS1, INTS6L, INTS6L-AS1, SLC9A6, BGN, ENSG00000260081, CCNQ, EMD, DNASE1L1, TAFAZZIN, RAB39B, SDF4, ATAD3B, CDK11B, FO704657.1,
CDK11A, ENSG00000227775, SKI, LOC124903824, MORN1, AL139246.4, TP73, GPR153, ENSG00000270330, SPSB1, LINC02606, MFN2, AL096840.2, KAZN, CELA2A, CASP9, PLEKHM2, ENSG00000224459, BX284668.6, ENSG00000290122, ENSG00000290096, MRTO4, EMC1, AKR7A3, RNF186,
NBPF3, C1QC, IFNLR1, ENSG00000232298, RCAN3, RUNX3, AL031432.3, ZNF593, CEP85, KDF1, WDTC1, ENSG00000224311, TMEM222, MAP3K6, THEMIS2, SNORA73A, ENSG00000229388, PTPRU, LAPTM5, LINC01778, ENSG00000229167, TINAGL1, PEF1, ENSG00000235790, AC114488.3,
KPNA6, TXLNA, EIF3I, TMEM234, HDAC1, SMIM12, ZMYM1, ZMYM4, TFAP2E-AS1, EVA1B, OSCP1, MRPS15, SNIP1, GNL2, AL513220.1, AIRIM, CDCA8, INPP5B, MACF1, PPIE, ZFP69, EXO5, ENSG00000238287, SLFNL1, ATP6V0B,
ENSG00000285649, RNU5F-1, DYNLT4, ENSG00000290041, CCDC17, MKNK1, SPATA6, IFT25, LRRC42, PCSK9, HSD52, FGGY, HOOK1, NFIA, LINC00466, LINC01359, PDE4B, LRRIQ3, FPGT, FPGT-TNNI3K, SAMD13, ENSG00000289881, C1orf52, SELENOF, LINC01140,
LMO4, EVI5, CNN3, TLCD4, TLCD4-RWDD3, PTBP2, DPYD, FRRS1, RTCA, ENSG00000224616, NTNG1, ENSG00000289612, VAV3-AS1, HENMT1, AL160171.1, CLCC1, CFAP276, PSMA5, INKA2, INKA2-AS1, LRIG2, LRIG2-DT, HIPK1, HIPK1-AS1, ATP1A1-AS1,
WDR3, GDAP2, RNVU1-19, AC253572.2, RNVU1-4, RNVU1-14, AC245014.3, NBPF20, PEX11B, GNRHR2, LIX1L, TXNIP, HJV, LOC124904634, ENSG00000230832, PRKAB2, ENSG00000180867, AC242426.2, GPHRB, ARNT, SETDB1, AL590133.1, PI4KB, AL391069.3, RFX5,
RFX5-AS1, RORC, S100A4, S100A1, NPR1, CREB3L4, JTB, JTB-DT, HAX1, IL6R, IL6R-AS1, KCNN3, EFNA4, EFNA4-EFNA3, DPM3, ARHGEF2, ARHGEF2-AS2, MEF2D, GPATCH4, BCAN, SH2D2A, IFI16, IGSF9, PIGM, USP21,
NDUFS2, MIR5187, ENSG00000289141, DUSP12, UHMK1, POGK, CREG1, MPZL1, TIPRL, DNM3, SUCO, RABGAP1L-DT, ENSG00000120341, AXDND1, LHX4, XPR1, KIAA1614-AS1, LAMC1, RNF2, ENSG00000228238, ASPM, ZBTB41, ENSG00000290127, LHX9, NR5A2,
INAVA, TMEM9, RNPEP, ELF3, PPP1R12B, ENSG00000228288, AC098934.4, CNTN2, NUAK2, LEMD1, SLC41A1, ENSG00000286619, IKBKE, CD46, ENSG00000203709, G0S2, C1orf74, UTP25, HHAT, DTL, INTS7, RPS6KC1, KCTD3, ENSG00000232480, MTARC1,
ENSG00000286231, TAF1A, TAF1A-AS1, DISP1, TLR5, SUSD4, SEPTIN7P13, ENSG00000291068, SDE2, ENSG00000289341, ITPKB, C1orf35, RNA5S17, TTC13, ARV1, LINC01132, LINC01348, TOMM20, OPN3, CHML, AL133390.1, AKT3, ENSG00000289055, CATSPERE, LINC02897,
ENSG00000290683, AKR1E2, LOC105376387, ENSG00000289239, CELF2, USP6NL, USP6NL-AS1, PROSER2, DHTKD1, ENSG00000289395, FAM107B, HACD1, BMI1, PIP4K2A, PRTFDC1, AL512598.1, ENSG00000285859, ANKRD26, SVIL-AS1, LOC105376473, MIR938, ENSG00000226386, CCNY, ENSG00000271335, ZNF248,
ENSG00000236514, ZNF239, ZNF22-AS1, ZNF22, MARCHF8, WASHC2C, ENSG00000290460, PARGP1, TIMM23, ZNF488, DKK1, PRKG1-AS1, ARID5B, EGR2, REEP3, AC022387.2, SIRT1, TET1, SRGN, LRRC20, EIF4EBP2, NUDT13, CFAP70, AP3M1, AC010997.5,
ANXA11, LDB3, MIR4678, KLLN, MLDHR, STAMBPL1, IFIT2, PANK1-AS1, RPP30, HHEX, PLCE1, TBC1D12, FRAT1, MARVELD1, MIR1287, PYROXD2, ENTPD7, AL133353.1, NDUFB8, ENSG00000255339, KAZALD1, LDB1, PPRC1, NOLC1, CUEDC2,
C10orf95, ENSG00000289972, STN1, CFAP43, ENSG00000233547, MIR3663HG, MIR3663, SFXN4, PLEKHA1, FANK1, STK32C, LRRC27, INPP5A, PAOX, ENSG00000254536, CIMAP1A, MIR6743, PGGHG, AC136475.5, PKP3, RASSF7, LMNTD2, MIR210, MIR210HG, SLC25A22,
PANO1, AP006621.1, CHID1, ASCL2, CD81, SLC67A1, NAP1L4, CARS1, AC108448.3, TRIM5, APBB1, ZNF215, AC087280.2, ZNF214, NLRP14, LMO1, NRIP3, NRIP3-DT, DENND5A, SWAP70, AMPD3, MICAL2, BMAL1, ENSG00000290083, PDE3B,
C11orf58, PLEKHA7, PIK3C2A, ENSG00000171714, SVIP, AC006299.1, DNAJC24, DCDC1, WT1, CSTF3, CSTF3-DT, TP53I11, AC116021.1, ARFGAP2, NR1H3, ACP2, GRM5P1, ENSG00000254487, AP000781.1, SLC43A1, OR9Q1, DTX4, LINC02739, PATL1, CCDC86,
SYT7, LOC101927495, DAGLA, TMEM258, FEN1, MIR611, MIR1908, RAB3IL1, POLR2G, LGALS12, ZFTA, TRPT1, NUDT22, BAD, RPS6KA4, ENSG00000289058, MEN1, SNX15, SLC25A45, ENSG00000290057, FAUP4, ENSG00000279243, AP000769.6, MASCRNA, PACS1,
CORO1B, ENSG00000283257, LRP5, TESMIN, CTTN, ENSG00000246889, ENSG00000284625, POLD3, SPCS2, XRRA1, NEU3, SLCO2B1, GDPD5, ENSG00000255326, DGAT2, DGAT2-DT, ACER3, AQP11, CLNS1A, USP35, KCTD21, ANKRD42, ANKRD42-DT, TMEM126A, PANX1,
C11orf97, CCDC82, JRKL, BIRC3, DYNC2H1, AP003173.1, NPAT, POU2AF1, TTC12, TTC12-DT, LINC02703, UBE4A, TMEM25, TTC36-AS1, MIR4492, SLC37A4, VPS11, LOC124902769, ENSG00000289124, HINFP, ABCG4, NLRX1, CBL, RNF26, UBASH3B,
ESAM, STT3A, ENSG00000149557, FOXRED1, SRPRA, TIRAP, TIRAP-AS1, NFRKB, ZBTB44-DT, ZBTB44, GLB1L3, ENSG00000289399, B3GAT1-DT, CACNA2D4, DCP1B, AC005342.1, FOXM1, RHNO1, TULP3, AC005865.2, ENSG00000291189, CCND2, ENSG00000285901, ENSG00000272921, CD9,
USP5, C1S, C1R, PEX5, AC018653.1, SLC2A14, ENSG00000290484, FOXJ2, ENSG00000255790, BCL2L14, DUSP16, AC008115.1, AC007655.1, PLEKHA5, PYROXD1, SOX5, BHLHE41, MED21, FAR2, CAPRIN2, DDX11, DDX11-AS1, FGD4, PRICKLE1, RAPGEF3,
HDAC7, TMEM106C, ENSG00000279840, ZNF641, AC090115.1, KANSL2, DRC2, RPL32P27, FMNL3, SMARCD1, SLC11A2, CSRNP2, AC068987.2, TMDD1, SP1, HOXC13, HOXC13-AS, ENSG00000289154, ITGA5, CD63-AS1, GDF11, DNAJC14, TMEM198B, ERBB3, ESYT1,
SPRYD4, R3HDM2, INHBE, GLI1, MBD6, PIP4K2C, TSPAN31, LOC101927608, SLC16A7, SRGAP1, GNS, HMGA2, HELB, FRS2, CCT2, MIR3913-1, MIR3913-2, ZFC3H1, THAP2, FAABTP, RAB21, ATXN7L3B, AC025257.1, GLIPR1L2, GLIPR1,
PHLDA1-AS1, NAP1L1, CSRP2, ENSG00000258048, PAWR, AC091214.1, SLC6A15, LRRIQ1, TSPAN19, TMTC3, CEP290, AC010201.3, POC1B-GALNT4, NUDT4, AMDHD1, ELK3, ENSG00000257489, GOLGA2P5, GAS2L3, TXNRD1, CHST11, ENSG00000258072, FICD, LINC01498, PHETA1,
TRAFD1, LINC01234, MED13L, AC026367.2, PXN, COX6A1, ENSG00000111780, SNRNP35, ATP6V0A2, NCOR2, SCARB1, AACS, AC061709.2, STX2, ENSG00000256108, ZNF140, GJA3, EEF1AKMT1, LINC00327, TNFRSF19, CDK8, FLT1, ENSG00000279393, SLC7A1, ENSG00000225039,
UBE2L5, B3GLCT, N4BP2L2, ENSG00000234535, COG6, ELF1, ENSG00000229473, RGCC, DNAJC15, TSC22D1, NUFIP1, GPALPP1, SLC25A30, ENSG00000251015, RCBTB2, AL157813.1, ENSG00000289900, CDADC1, ENSG00000288743, RCBTB1, SPRYD7, SERPINE3, ENSG00000237092, PCDH9, BORA,
MZT1, LMO7, KCTD12, AC001226.1, MYCBP2, LOC127898562, HSPD1P8, SLITRK5, MIR4500HG, MIR17HG, DNAJC3, DNAJC3-DT, RAP2A, AL442067.3, STK24, ENSG00000224418, ENSG00000280734, TM9SF2, ENSG00000203441, GGACT, TMTC4, ENSG00000289594, POGLUT2, ARGLU1, AL139384.2,
ATP11A, ENSG00000274922, ENSG00000259060, NDRG2, OXA1L, OXA1L-DT, LRP10, HAUS4, MIR4707, PSMB5, AP1G2, EMC9, RNF31, ENSG00000259529, IPO4, AL136295.17, MDP1, ENSG00000260669, NOVA1, NOVA1-DT, LINC01551, SLC25A21, SLC25A21-AS1, PNN, PNN-AS1,
DORIP1, ENSG00000258633, KLHL28, TOGARAM1, RN7SL3, AL627171.1, NIN, FRMD6, AL352979.4, DDHD1, SAMD4A, PCNX4, PCNX4-DT, SYNE2, GPX2, ENSG00000289626, DCAF5, EXD2, SUSD6, ADAM21, SYNJ2BP, SYNJ2BP-COX16, DPF3, DCAF4, AC005225.2,
PNMA1, DLST, TMED10, AL691403.2, FOS, ENSG00000259687, JDP2, ENSG00000259319, BATF, ANGEL1, TMED8, SAMD15, SPTLC2, TSHR, SPATA7, TTC8, FOXN3, GPR68, CCDC88C-DT, LYSET, MOAP1, ENSG00000259066, SCARNA13, GLRX5, CCNK,
SETD3, MIR380, MIR323A, MIR1197, ENSG00000289049, TRMT61A, ENSG00000260285, KLC1, AKT1, CLBA1, GPR132, CRIP1, ENSG00000257341, IGHV5-78, MIR5195, AVEN, KATNBL1, PHGR1, CCDC32, RAD51, RAD51-AS1, VPS18, DLL4, OIP5-AS1, ITPKA,
RPAP1, EHD4, PLA2G4E-AS1, SNAP23, CCNDBP1, AC068724.1, LOC124903478, SPG11, SORD, COXFA4L3, USP8, TRPM7, LOC128092252, TMOD2, TMOD3, ENSG00000259709, ENSG00000287500, LOC107983981, GCOM1, MYZAP, ADAM10, ENSG00000286897, RNF111, CCNB2, ENSG00000259498,
LACTB, RPS27L, USP3-AS1, ZNF609, PDCD7, HACD3, DIS3L, DIS3L-AS1, GLCE, KIF23, KIF23-AS1, ENSG00000245750, UACA, CCDC33, EDC3, MPI, AC105137.2, RCN2, TBC1D2B, SH2D7, ADAMTS7, ENSG00000259642, ARNT2, ZSCAN2, MIR7706,
HAPLN3, FANCI, POLG, POLG-DT, LOC105371031, MAN2A2, SLCO3A1, NR2F2-AS1, ADAMTS17, LINS1, ASB7, ALDH1A3, PCSK6-AS1, AXIN1, MRPL28, WDR90, ENSG00000228201, STUB1-DT, CCDC78, UQCC4, MSRB1, NDUFB10, NTHL1, TSC2, RAB26,
CCNF, PRSS22, AC003965.2, FLYWCH1, AC004233.1, LOC124903629, AC108134.2, SLX4, ENSG00000288935, AC012676.3, NUDT16L1, ENSG00000260338, RBFOX1, ENSG00000140650, AC010333.3, RRN3, ENSG00000260735, MYH11, GDE1, IQCK, SCNN1G, ARHGAP17, LINC02175, KATNIP, GTF3C1,
NUPR1, TUFM, ENSG00000291188, ENSG00000198106, ENSG00000289029, SLC7A5P1, ENSG00000288632, C16orf54, AC009133.3, ENSG00000280607, CDIPT, CDIPTOSP, AC120114.2, TMEM219, TBX6, CORO1A, DCTPP1, ZNF747, ZNF747-DT, ENSG00000261459, PHKG2, ENSG00000260082, FBXL19, FBXL19-AS1, STX4
